Organism: Homo sapiens
Source: Harmonizome dataset PFOCR Pathway Figure Associations 2024
Set type: pathway
Association: protein-pathway associations extracted from figures in published literature
Measurement: association by literature curation

Genes (9):
GRB2, EGFR, STAT3, ELK1, PDK1, APC, PTEN, TRAF2, MTOR

Gene set: PMC10310985__F4
DEAD-box RNA helicases with special reference to p68: Unwinding their biology, versatility, and therapeutic opportunity in cancer (Pathway Figure Optical Character Recognition, )
Study: PMC10310985
Link: https://pfocr.wikipathways.org/figures/PMC10310985__F4.html
